Organism: Homo sapiens
Source: DSigDB
Evidence: PubChem bioassay activity

Targets (18):
- CYP2C9 (cytochrome P450 family 2 subfamily C member 9): Potency 0.631 uM
- RGS12 (regulator of G protein signaling 12)
- GNAI1 (G protein subunit alpha i1)
- VDR (vitamin D receptor): Potency 2.2387 uM; Potency 6.3096 uM
- TDP1 (tyrosyl-DNA phosphodiesterase 1): Potency 0.5805 uM; Potency 1.4581 uM
- EHMT2 (euchromatic histone lysine methyltransferase 2): Potency 0.8913 uM
- HPGD (15-hydroxyprostaglandin dehydrogenase): Potency 2.2387 uM
- MAPK1 (mitogen-activated protein kinase 1): Potency 15.8489 uM
- ALDH1A1 (aldehyde dehydrogenase 1 family member A1): Potency 4.4668 uM
- POLK (DNA polymerase kappa): Potency 15.8489 uM; Potency 4.2284 uM
- CYP2C19 (cytochrome P450 family 2 subfamily C member 19): Potency 3.1623 uM
- BLM (BLM RecQ like helicase): Potency 15.8489 uM; Potency 14.1254 uM
- THRB (thyroid hormone receptor beta): Potency 19.9526 uM; Potency 44.6684 uM; Potency 28.1838 uM
- CYP3A4 (cytochrome P450 family 3 subfamily A member 4): Potency 25.1189 uM
- CYP1A2 (cytochrome P450 family 1 subfamily A member 2)
- ALOX15 (arachidonate 15-lipoxygenase): Potency 0.2512 uM; Potency 0.7943 uM
- KAT2A (lysine acetyltransferase 2A): Potency 3.1623 uM
- HTT (huntingtin): Potency 5.0119 uM

Compound: merbromin
